# Myopathy, Actin, Congenital, with Excess of Thin Myofilaments

Organism: Rattus norvegicus
Source: Rat Genome Database disease ontology annotations
Evidence codes: ISO sequence orthology

Genes annotated directly (1):
- Acta1 (actin, alpha 1, skeletal muscle): ISO from ClinVar PMID:10508519

Identifier: DOID:9003151
Parent terms: is a nemaline myopathy
